# Difficulty Running

Organism: Homo sapiens
Source: Harmonizome dataset DisGeNET Gene-Phenotype Associations
Set type: phenotype
Association: gene-phenotype associations curated from genetic association studies
Measurement: genetic association by data aggregation from genome-wide association and other genetic association studies

Reduced ability to run. (Human Phenotype Ontology, HP_0009046)

Genes (37):
ADSS1, ALG14, ALG2, ANO5, BICD2, BIN1, COL12A1, DPAGT1, DYNC1H1, DYSF, FBXO38, FKRP, FLNC, GFPT1, GMPPB, KBTBD13, KCNC3, KY, LMNA, MEGF10, MFN2, MICU1, MYPN, PEX2, PNPLA2,
PYROXD1, REEP1, RYR1, SGCG, SPEG, STIM1, TCAP, TNPO3, TPM2, TPM3, TTN, VMA21

Link: https://www.disgenet.org/browser/0/1/0/C0560346
